# Tethering complexes (TETH-C)

Organism: Drosophila melanogaster
Source: FlyBase gene groups

Complex associated with tethering containing helical rods (CATCHR) (21):
scat, Sec10, Vps53, Vps52, Vps51, Sec8, Exo84, Exo70, Cog6, Sec3, Cog2, Sec15, Cog7, Cog8, Cog1, Cog4, Vps50, Cog3, Sec5, Sec6, fws

Trapp complexes (TRAPP) (13):
Bet3, Bet5, brun, CG11396, CG4953, CG9067, gry, l(3)76BDm, SIDL, Trs20, Trs23, Trs31, Trs33

Vps-c complexes: hops and corvet (VPS-C) (9):
- car (carnation)
- Vps33B (Vacuolar protein sorting 33B)
- Vps16A (Vacuolar protein sorting 16A)
- Vps16B (Vacuolar protein sorting 16B)
- Vps8 (Vacuolar protein sorting 8)
- lt (light)
- dor (deep orange)
- Vps11 (Vacuolar protein sorting 11)
- Vps39 (Vacuolar protein sorting 39)

Identifier: FBgg0000159
Parent terms: subgroup of Tethering factors (TETH-F)
Child terms with annotated genes: Complex associated with tethering containing helical rods (CATCHR) (21); Trapp complexes (TRAPP) (13); Vps-c complexes: hops and corvet (VPS-C) (9)
